Organism: Xenopus laevis
Source: Xenbase phenotype annotations

Genes whose perturbation gives this phenotype (3):
- rho.2.L (rhodopsin, gene 2 L homeolog): CRISPR PMID:28761125
- rho.S (rhodopsin S homeolog): CRISPR PMID:28761125
- rho.L (rhodopsin L homeolog): CRISPR PMID:28761125

Phenotype: absent retinal rod cell
Absence of retinal rod cell.
Identifier: XPO:0126177
Synonyms: missing retinal rod cell
